Organism: Homo sapiens
Source: Harmonizome dataset Pathway Commons Protein-Protein Interactions
Set type: interacting protein
Association: protein-protein associations from low-throughput or high-throughput protein-protein interaction data
Measurement: association by data aggregation

Genes (56):
- PIK3CA (phosphatidylinositol-4,5-bisphosphate 3-kinase catalytic subunit alpha)
- H3C15 (H3 clustered histone 15)
- MAPK11 (mitogen-activated protein kinase 11)
- MAPK9 (mitogen-activated protein kinase 9)
- MAPK13 (mitogen-activated protein kinase 13)
- PTK2 (protein tyrosine kinase 2)
- CAMK2A (calcium/calmodulin dependent protein kinase II alpha)
- MAPK12 (mitogen-activated protein kinase 12)
- MAP3K1 (mitogen-activated protein kinase kinase kinase 1)
- PRKCD (protein kinase C delta)
- HNF4A (hepatocyte nuclear factor 4 alpha)
- NOS3 (nitric oxide synthase 3)
- MYC (MYC proto-oncogene, bHLH transcription factor)
- NFATC3 (nuclear factor of activated T cells 3)
- JAK1 (Janus kinase 1)
- CBL (Cbl proto-oncogene)
- MAX (MYC associated transcriptional regulator X)
- UBC (ubiquitin C)
- CANX (calnexin)
- PRKCA (protein kinase C alpha)
- SOCS3 (suppressor of cytokine signaling 3)
- MAPK8 (mitogen-activated protein kinase 8)
- NFKB1 (nuclear factor kappa B subunit 1)
- E2F1 (E2F transcription factor 1)
- IFNGR2 (interferon gamma receptor 2)
- SPHK1 (sphingosine kinase 1)
- PRKCB (protein kinase C beta)
- PTPN1 (protein tyrosine phosphatase non-receptor type 1)
- MAPK1 (mitogen-activated protein kinase 1)
- MAPK15 (mitogen-activated protein kinase 15)
- IFNG (interferon gamma)
- MAPK3 (mitogen-activated protein kinase 3)
- RAC1 (Rac family small GTPase 1)
- MAP3K11 (mitogen-activated protein kinase kinase kinase 11)
- JAK2 (Janus kinase 2)
- PRKCG (protein kinase C gamma)
- FKBP1A (FKBP prolyl isomerase 1A)
- PTK2B (protein tyrosine kinase 2 beta)
- STAT4 (signal transducer and activator of transcription 4)
- CALM1 (calmodulin 1)
- PPP3CB (protein phosphatase 3 catalytic subunit beta)
- MAPK10 (mitogen-activated protein kinase 10)
- PTPN6 (protein tyrosine phosphatase non-receptor type 6)
- PTPN11 (protein tyrosine phosphatase non-receptor type 11)
- CAMK2G (calcium/calmodulin dependent protein kinase II gamma)
- SOCS1 (suppressor of cytokine signaling 1)
- CAMK2D (calcium/calmodulin dependent protein kinase II delta)
- NFATC2 (nuclear factor of activated T cells 2)
- RASGRP2 (RAS guanyl releasing protein 2)
- MAPK14 (mitogen-activated protein kinase 14)
- TAF1 (TATA-box binding protein associated factor 1)
- CSNK1A1 (casein kinase 1 alpha 1)
- DTX3L (deltex E3 ubiquitin ligase 3L)
- PIK3R1 (phosphoinositide-3-kinase regulatory subunit 1)
- STAT1 (signal transducer and activator of transcription 1)
- CAMK2B (calcium/calmodulin dependent protein kinase II beta)

Gene set: IFNGR1
interferon gamma receptor 1. This gene (IFNGR1) encodes the ligand-binding chain (alpha) of the gamma interferon receptor. Human interferon-gamma receptor is a heterodimer of IFNGR1 and IFNGR2. A genetic variation in IFNGR1 is associated with susceptibility to Helicobacter pylori infection. In addition, defects in IFNGR1 are a cause of mendelian susceptibility to mycobacterial disease, also known as familial disseminated atypical mycobacterial infection. [provided by RefSeq, Jul 2008] (NCBI Entrez Gene Database, 3459)
Link: http://www.ncbi.nlm.nih.gov/gene/3459
